# MEF2C

Organism: Homo sapiens
Source: miEAA, NPInter mature

microRNAs (70):
- hsa-miR-103a-2-5p
- hsa-miR-107
- hsa-miR-1183
- hsa-miR-1270
- hsa-miR-1273c
- hsa-miR-130a-3p
- hsa-miR-130b-3p
- hsa-miR-143-3p
- hsa-miR-146b-3p
- hsa-miR-155-3p
- hsa-miR-182-3p
- hsa-miR-183-3p
- hsa-miR-185-3p
- hsa-miR-18a-3p
- hsa-miR-18b-3p
- hsa-miR-190a-5p
- hsa-miR-190b-5p
- hsa-miR-192-3p
- hsa-miR-194-5p
- hsa-miR-19b-1-5p
- hsa-miR-203a-3p
- hsa-miR-204-5p
- hsa-miR-205-3p
- hsa-miR-21-3p
- hsa-miR-211-5p
- hsa-miR-2114-3p
- hsa-miR-215-5p
- hsa-miR-221-3p
- hsa-miR-224-3p
- hsa-miR-2276-3p
- hsa-miR-23a-3p
- hsa-miR-23b-3p
- hsa-miR-23c
- hsa-miR-26a-1-3p
- hsa-miR-26a-2-3p
- hsa-miR-297
- hsa-miR-301a-3p
- hsa-miR-301b-3p
- hsa-miR-30a-3p
- hsa-miR-30d-3p
- hsa-miR-30e-3p
- hsa-miR-330-3p
- hsa-miR-33a-3p
- hsa-miR-33b-3p
- hsa-miR-34a-3p
- hsa-miR-34c-5p
- hsa-miR-425-3p
- hsa-miR-4289
- hsa-miR-448
- hsa-miR-449a
- hsa-miR-449b-3p
- hsa-miR-450b-3p
- hsa-miR-493-3p
- hsa-miR-518a-3p
- hsa-miR-522-3p
- hsa-miR-527
- hsa-miR-545-3p
- hsa-miR-548g-3p
- hsa-miR-548u
- hsa-miR-548x-3p
- hsa-miR-576-3p
- hsa-miR-590-3p
- hsa-miR-603
- hsa-miR-620
- hsa-miR-621
- hsa-miR-623
- hsa-miR-628-3p
- hsa-miR-643
- hsa-miR-670-3p
- hsa-miR-940
